Organism: Mus musculus
Source: MSigDB 2026.2.Mm, GO biological process

Members (86):
Abl1, Ager, Anxa2, Arf6, Arrb2, Atf2, Atf7, Bad, Bcl2l1, Bid, Bok, Capn10, Carm1, Cartpt, Casp6, Casp8, Cast, Cflar, Cul1, Dnmt3a, E2f1, E2f2, Ednra, Eif2s1, Fas,
Fbxo9, Gsk3b, Gsn, Hdac1, Hdac3, Hmox1, Igf1, Igf1r, Isl1, Itgb3bp, Jag2, Jak2, Kcnn4, Krt18, Krt8, Mapk8, Mdk, Mst1, Mtch2, Mtor, Myc, Neurod1, Nfkbiz, Ngf, Npc1,
Nupr1, Pdx1, Pgr, Pias4, Pik3cg, Pkhd1, Pla2g1b, Pla2r1, Ppara, Ppargc1a, Prkaa1, Prkaa2, Psmd9, Rb1, Rbx1, Ryr2, Selplg, Serpinb13, Sfrp4, Six3, Skp1, Sort1, Spop, Srsf6, Stk3,
Stk4, Tcf7l2, Tgfbr2, Tia1, Tmem258, Trim32, Ttpa, Wfs1, Yap1, Zfp36, Zfp36l1

Set: GOBP_EPITHELIAL_CELL_APOPTOTIC_PROCESS
epithelial cell apoptotic process
Exact source: GO:1904019
